# GO0032021 nelf complex

Organism: Mus musculus
Source: miEAA, miRWalk GO mature

microRNAs (2):
- mmu-miR-133a-3p
- mmu-miR-9-5p
